# immunodeficiency 30

Organism: Rattus norvegicus
Source: Rat Genome Database disease ontology annotations
Evidence codes: ISO sequence orthology

A T cell and NK cell immunodeficiency characterized by absence of responses to IL12 and IL23 in T calls and NK cells that has material basis in homozygous or compound heterozygous mutation in the IL12RB1 gene on chromosome 19p13.11.

Genes annotated directly (1):
- Il12rb1 (interleukin 12 receptor subunit beta 1): ISO from OMIM; ISO from ClinVar PMID:11313259

Identifier: DOID:0111990
Synonyms: IL12RB1 Deficiency; IMD30; Mendelian susceptibility to interleukin 12 receptor beta 1 deficiency; Mendelian susceptibility to mycobacterial diseases due to complete IL12RB1 deficiency; MSMD due to complete IL12RB1 deficiency; MSMD due to complete interleukin 12 receptor beta 1 deficiency
Parent terms: is a autosomal recessive disease; is a T cell and NK cell immunodeficiency
